# Barasertib

Organism: Homo sapiens
Source: DSigDB
Evidence: kinase inhibitor profiling, LINCS panel

Targets (39):
- RPS6KB1 (ribosomal protein S6 kinase B1): 13.0% of control activity at 10uM
- CDK11B (cyclin dependent kinase 11B): 6.5% of control activity at 10uM
- DSTYK (dual serine/threonine and tyrosine protein kinase): 14.0% of control activity at 10uM
- MAP2K5 (mitogen-activated protein kinase kinase 5): 0.4% of control activity at 10uM
- PDGFRA (platelet derived growth factor receptor alpha): 0.0% of control activity at 10uM
- BLK (BLK proto-oncogene, Src family tyrosine kinase): 9.6% of control activity at 10uM
- KIT (KIT proto-oncogene, receptor tyrosine kinase): 0.0% of control activity at 10uM; 6.2% of control activity at 10uM
- AURKB (aurora kinase B): 0.2% of control activity at 10uM
- STK10 (serine/threonine kinase 10): 11.0% of control activity at 10uM
- BTK (Bruton tyrosine kinase): 7.2% of control activity at 10uM
- EIF2AK1 (eukaryotic translation initiation factor 2 alpha kinase 1): 5.2% of control activity at 10uM
- ERBB2 (erb-b2 receptor tyrosine kinase 2): 13.0% of control activity at 10uM
- EGFR (epidermal growth factor receptor): 3.8% of control activity at 10uM; 11.0% of control activity at 10uM; 1.2% of control activity at 10uM; 1.8% of control activity at 10uM
- FLT3 (fms related receptor tyrosine kinase 3): 2.5% of control activity at 10uM; 14.0% of control activity at 10uM; 0.2% of control activity at 10uM; 4.0% of control activity at 10uM
- ERBB4 (erb-b2 receptor tyrosine kinase 4): 4.0% of control activity at 10uM
- PIK3CA (phosphatidylinositol-4,5-bisphosphate 3-kinase catalytic subunit alpha): 15.0% of control activity at 10uM
- ABL1 (ABL proto-oncogene 1, non-receptor tyrosine kinase): 15.0% of control activity at 10uM; 10.0% of control activity at 10uM; 0.6% of control activity at 10uM; 1.7% of control activity at 10uM
- PLK4 (polo like kinase 4): 9.6% of control activity at 10uM
- DDR1 (discoidin domain receptor tyrosine kinase 1): 12.0% of control activity at 10uM
- TEK (TEK receptor tyrosine kinase): 13.0% of control activity at 10uM
- HIPK4 (homeodomain interacting protein kinase 4): 4.5% of control activity at 10uM
- CDK11A (cyclin dependent kinase 11A): 5.0% of control activity at 10uM
- AXL (AXL receptor tyrosine kinase): 1.4% of control activity at 10uM
- CDK7 (cyclin dependent kinase 7): 15.0% of control activity at 10uM
- KDR (kinase insert domain receptor): 2.7% of control activity at 10uM
- PDGFRB (platelet derived growth factor receptor beta): 0.0% of control activity at 10uM
- NTRK2 (neurotrophic receptor tyrosine kinase 2): 8.2% of control activity at 10uM
- LCK (LCK proto-oncogene, Src family tyrosine kinase): 2.2% of control activity at 10uM
- NTRK1 (neurotrophic receptor tyrosine kinase 1): 6.8% of control activity at 10uM
- FLT1 (fms related receptor tyrosine kinase 1): 1.0% of control activity at 10uM
- EPHB6 (EPH receptor B6): 0.8% of control activity at 10uM
- RET (ret proto-oncogene): 5.5% of control activity at 10uM; 0.3% of control activity at 10uM; 2.0% of control activity at 10uM; 0.2% of control activity at 10uM
- ANKK1 (ankyrin repeat and kinase domain containing 1): 11.0% of control activity at 10uM
- MAP4K5 (mitogen-activated protein kinase kinase kinase kinase 5): 1.0% of control activity at 10uM
- TIE1 (tyrosine kinase with immunoglobulin like and EGF like domains 1): 6.6% of control activity at 10uM
- MUSK (muscle associated receptor tyrosine kinase): 3.3% of control activity at 10uM
- MKNK2 (MAPK interacting serine/threonine kinase 2): 6.4% of control activity at 10uM
- AURKA (aurora kinase A): 6.5% of control activity at 10uM
- CSF1R (colony stimulating factor 1 receptor): 5.0% of control activity at 10uM
